mitochondrial mRNA catabolic process
Mus musculus, Gene Ontology annotations

The chemical reactions and pathways resulting in the breakdown of mRNA transcribed from the mitochondrial genome and occurring in the mitochondrion.

Identifier: GO:0000958
Parent terms: is a mitochondrial RNA catabolic process; is a mRNA catabolic process
Child terms with annotated genes: mitochondrial mRNA surveillance (1)
Aspect: biological process
Evidence codes: IBA biological aspect of ancestor; IEA electronic annotation; IMP mutant phenotype; ISO sequence orthology; ISS sequence or structural similarity

Genes annotated directly (3):
- Pde12 (phosphodiesterase 12): involved in, IEA; ISO
- Pnpt1 (polyribonucleotide nucleotidyltransferase 1): involved in, IMP PMID:20691904; IBA; IEA; ISO
- Supv3l1 (suppressor of var1, 3-like 1 (S. cerevisiae)): involved in, ISS; IEA; ISO
